Organism: Homo sapiens
Source: miEAA, GO Annotations indirect mature

microRNAs (63):
hsa-miR-1199-5p, hsa-miR-1249-5p, hsa-miR-1304-3p, hsa-miR-1470, hsa-miR-147a, hsa-miR-150-5p, hsa-miR-186-3p, hsa-miR-1915-3p, hsa-miR-195-5p, hsa-miR-216b-5p, hsa-miR-24-3p, hsa-miR-3135b, hsa-miR-3652, hsa-miR-3664-5p, hsa-miR-3911, hsa-miR-4430, hsa-miR-4438, hsa-miR-4510, hsa-miR-4639-3p, hsa-miR-4693-3p, hsa-miR-4726-3p, hsa-miR-4779, hsa-miR-498-5p, hsa-miR-5001-3p, hsa-miR-501-5p,
hsa-miR-5186, hsa-miR-5193, hsa-miR-520g-3p, hsa-miR-520h, hsa-miR-532-5p, hsa-miR-548p, hsa-miR-5581-3p, hsa-miR-5702, hsa-miR-574-5p, hsa-miR-583, hsa-miR-6077, hsa-miR-6127, hsa-miR-6129, hsa-miR-6130, hsa-miR-6133, hsa-miR-644a, hsa-miR-6504-3p, hsa-miR-6728-3p, hsa-miR-6749-3p, hsa-miR-6751-3p, hsa-miR-6764-5p, hsa-miR-6778-3p, hsa-miR-6791-3p, hsa-miR-6794-3p, hsa-miR-6797-5p,
hsa-miR-6807-5p, hsa-miR-6829-3p, hsa-miR-6836-3p, hsa-miR-6840-3p, hsa-miR-6847-5p, hsa-miR-6854-5p, hsa-miR-6867-5p, hsa-miR-6872-3p, hsa-miR-6873-5p, hsa-miR-6890-3p, hsa-miR-7151-3p, hsa-miR-744-5p, hsa-miR-9500

microRNA set: regulation of cell migration involved in somitogenic axis elongation (GO:0090249)
